Organism: Homo sapiens
Source: Harmonizome dataset GO Molecular Function Annotations
Set type: molecular function
Association: gene-molecular function associations from curated gene annotations
Measurement: association by literature curation

Genes (12):
ATP1A1, CAPN3, HDAC4, IMPA1, KCNA4, KCNJ11, PDXK, PKLR, PKM, SCN9A, SLC24A2, SLC34A2

Gene set: alkali metal ion binding
Interacting selectively and non-covalently with any alkali metal ion; alkali metals are those elements in group Ia of the periodic table, with the exception of hydrogen. (Gene Ontology, GO_0031420)
Link: http://amigo.geneontology.org/amigo/term/GO:0031420
